Bovine rotavirus strain UK/G6: curated Gene Ontology annotations
Source: UniProt-GOA
Evidence codes: IDA direct assay

T=13 icosahedral viral capsid (cellular component, GO:0039621)
- P18610 (Intermediate capsid protein VP6): located in, IDA PMID:20122940

T=2 icosahedral viral capsid (cellular component, GO:0039616)
- P17462 (Inner capsid protein VP2): located in, IDA PMID:20122940

viral inner capsid (cellular component, GO:0039625)
- P17462: located in, IDA PMID:20122940

viral intermediate capsid (cellular component, GO:0039626)
- P18610: located in, IDA PMID:20122940
